Organism: Rattus norvegicus
Source: Gene Ontology annotations
Aspect: biological process
Evidence codes: ISO sequence orthology

Genes annotated directly (1):
- Pltp (phospholipid transfer protein): acts upstream of or within, ISO

GO term: vitamin E biosynthetic process
The chemical reactions and pathways resulting in the formation of vitamin E, tocopherol, which includes a series of eight structurally similar compounds. Alpha-tocopherol is the most active form in humans and is a powerful biological antioxidant.
Identifier: GO:0010189
Synonyms: tocopherol biosynthesis; tocopherol biosynthetic process; vitamin E anabolism; vitamin E biosynthesis; vitamin E formation; vitamin E synthesis
Parent terms: is a vitamin E metabolic process; is a fat-soluble vitamin biosynthetic process
